Organism: Mus musculus
Source: Enrichr library WikiPathways 2016
Set type: genes taking part in a curated pathway
Resource: http://www.wikipathways.org/index.php/Download_Pathways

Genes (94):
- Apc (APC, WNT signaling pathway regulator)
- Axin1 (axin 1)
- Axin2 (axin 2)
- Ccnd1 (cyclin D1)
- Ccnd2 (cyclin D2)
- Ccnd3 (cyclin D3)
- Cd44 (CD44 antigen)
- Crebbp (CREB binding protein)
- Csnk1e (casein kinase 1, epsilon)
- Ctbp1 (C-terminal binding protein 1)
- Ctbp2 (C-terminal binding protein 2)
- Ctnnb1 (catenin beta 1)
- Ctnnd1 (catenin delta 1)
- Dvl1 (dishevelled segment polarity protein 1)
- Dvl2 (dishevelled segment polarity protein 2)
- Dvl3 (dishevelled segment polarity protein 3)
- Ep300 (E1A binding protein p300)
- Fbxw2 (F-box and WD-40 domain protein 2)
- Fosl1 (fos-like antigen 1)
- Foxd3 (forkhead box D3)
- Fzd1 (frizzled class receptor 1)
- Fzd2 (frizzled class receptor 2)
- Fzd3 (frizzled class receptor 3)
- Fzd4 (frizzled class receptor 4)
- Fzd5 (frizzled class receptor 5)
- Fzd6 (frizzled class receptor 6)
- Fzd7 (frizzled class receptor 7)
- Fzd8 (frizzled class receptor 8)
- Fzd9 (frizzled class receptor 9)
- Gsk3b (glycogen synthase kinase 3 beta)
- Hnf1a (HNF1 homeobox A)
- Hnf1b (HNF1 homeobox B)
- Jun (Jun proto-oncogene, AP-1 transcription factor subunit)
- Ldlr (low density lipoprotein receptor)
- Lef1 (lymphoid enhancer binding factor 1)
- Lrp5 (low density lipoprotein receptor-related protein 5)
- Lrp6 (low density lipoprotein receptor-related protein 6)
- Mapk10 (mitogen-activated protein kinase 10)
- Mapk9 (mitogen-activated protein kinase 9)
- Mmp7 (matrix metallopeptidase 7)
- Nanog (Nanog homeobox)
- Nfya (nuclear transcription factor-Y alpha)
- Nkd1 (naked cuticle 1)
- Nkd2 (naked cuticle 2)
- Nlk (nemo like kinase)
- Myc (Myc proto-oncogene, bHLH transcription factor)
- Pafah1b1 (platelet-activating factor acetylhydrolase, isoform 1b, subunit 1)
- Plau (plasminogen activator, urokinase)
- Pou5f1 (POU domain, class 5, transcription factor 1)
- Ppard (peroxisome proliferator activator receptor delta)
- Ppm1j (protein phosphatase 1J)
- Ppp2ca (protein phosphatase 2 (formerly 2A), catalytic subunit, alpha isoform)
- Ppp2cb (protein phosphatase 2 (formerly 2A), catalytic subunit, beta isoform)
- Ppp2r1a (protein phosphatase 2, regulatory subunit A, alpha)
- Ppp2r1b (protein phosphatase 2, regulatory subunit A, beta)
- Ppp2r2a (protein phosphatase 2, regulatory subunit B, alpha)
- Ppp2r2b (protein phosphatase 2, regulatory subunit B, beta)
- Ppp2r2c (protein phosphatase 2, regulatory subunit B, gamma)
- Ppp2r2d (protein phosphatase 2, regulatory subunit B, delta)
- Ppp2r5e (protein phosphatase 2, regulatory subunit B', epsilon)
- Prkca (protein kinase C, alpha)
- Prkcb (protein kinase C, beta)
- Prkcd (protein kinase C, delta)
- Prkce (protein kinase C, epsilon)
- Prkcg (protein kinase C, gamma)
- Prkch (protein kinase C, eta)
- Prkci (protein kinase C, iota)
- Prkcq (protein kinase C, theta)
- Prkcz (protein kinase C, zeta)
- Prkd1 (protein kinase D1)
- Ptpa (protein phosphatase 2 protein activator)
- Racgap1 (Rac GTPase-activating protein 1)
- Rhoa (ras homolog family member A)
- Sox2 (SRY (sex determining region Y)-box 2)
- Tcf4 (transcription factor 4)
- Tcf7l1 (transcription factor 7 like 1 (T cell specific, HMG box))
- Trp53 (transformation related protein 53)
- Wnt1 (WNT family member 1)
- Wnt10a (WNT family member 10A)
- Wnt10b (WNT family member 10B)
- Wnt11 (WNT family member 11)
- Wnt16 (WNT family member 16)
- Wnt2 (WNT family member 2)
- Wnt2b (wingless-type MMTV integration siteWNT)
- Wnt3 (WNT family member 3)
- Wnt3a (WNT family member 3A)
- Wnt4 (WNT family member 4)
- Wnt5a (WNT family member 5A)
- Wnt5b (WNT family member 5B)
- Wnt6 (WNT family member 6)
- Wnt7a (WNT family member 7A)
- Wnt7b (WNT family member 7B)
- Wnt9b (WNT family member 9B)
- Zbtb33 (zinc finger and BTB domain containing 33)

Set: Wnt Signaling Pathway and Pluripotency Mus musculus WP723
